DPRX (divergent-paired related homeobox)
Homo sapiens, ChEA3 tissue library, cervix

Content: genes co-expressed with the factor in samples of this tissue

Co-expressed genes (300):
AC005040.3, BRWD1P1, OR7E83P, RP11-1315F8.2, RP11-366M4.12, RP11-414H17.2, ZACNP1, AC098614.3, RP11-583F24.4, SPACA1, CICP2, AC005307.3, RP11-542E6.3, MYF5, MTND5P18, MED28P4, AE000660.4, TRBV21-1, RP11-535I24.2, RP11-44F21.4, OR52E5, AC255093.1, RP11-489C13.1, GAB4, DYNLT3P1,
CTD-2535P7.1, RP5-836E8.1, RP11-339A11.1, CYP4F44P, LRRC3C, PNLIPRP2, GTF2IP2, HMGB1P30, PRPF38AP2, RP11-455J15.1, RP11-207F8.1, GAPDHP48, CLUHP6, RP1-177A13.1, KRTAP11-1, SOX5P1, LRRC72, AL022237.3, AC004870.5, RP11-281P11.1, SSU72P1, KNOP1P1, AC073850.6, XAGE3, RTP5,
FGF4, TIMM8BP2, RP11-300I6.5, OOSP2, DUX4L18, SETP11, RP1-305B16.3, PES1P1, RP1-169I5.4, RHO, GNAI2P1, CDC14C, KRT38, MTCYBP7, CTC-507E12.1, ALOX15P2, RP1-90J4.3, ST13P2, MTND6P5, PIRT, RP1-102E24.9, ME2P1, GSTM2P1, NRAP, RP5-837I24.5,
RP11-395C17.1, RP11-463C8.4, TAS2R38, VIM2P, TPRX2, CROCCP1, BNIP3P24, SLC25A38P1, RP11-967K21.2, CD24P2, EIF4A1P6, RPL36AP53, RP11-349G13.2, TRIM50, RP3-412A9.15, RPL5P15, RPL24P7, RP5-1100H13.3, AC068137.13, NDUFB4P12, AHSP, UBL4B, GARIN6, RP11-159H10.1, RPS26P2,
SAP18P3, RPL36P16, RP11-589M4.4, RP11-744D14.1, RCN1P1, RP11-1E1.2, CTD-2269E23.2, FMR1NB, CTD-2666L21.3, PPP3R2, PIGUP1, SALL4P1, AC005033.6, RP11-159H20.3, AC132008.1, RP11-544A12.5, AC010878.3, SAXO4, SLC6A19, CACNG3, ESPNP, GMCL2, PRELID3BP10, MTND5P30, AC092642.1,
RTP1, RP11-655B23.1, RP11-95P9.1, AC024937.4, CTC-554D6.1, ELSPBP1, RPL23AP78, RP13-977J11.5, TSSK3, IGHV3-42, TOMM22P5, RP11-1042B17.1, AC009517.2, RPL36AP39, RPL36P4, HTR3C, AURKC, KRT89P, TUBB8P3, FRG2EP, RP11-618P17.4, VDAC1P11, RP11-123C5.5, CTD-2207O23.12, IGHVIV-44-1,
NPFF, KRT18P3, RP11-54C4.2, PIK3C2B, SLC25A31, RP3-336K20__B.2, NHERF4, ACTG1P12, HMGB1P44, VDAC1P6, RHOT1P3, BOD1P1, HNRNPA3P8, RP11-419C19.1, SHC1P1, PABPC1P2, EEF1E1-BLOC1S5, CTC-435M10.3, AC127070.1, SCGB1C1, AP000619.6, AC016700.4, RP11-173E2.1, NHP2P2, XTBD1P1,
GALNT8, UNC5A, CDK18, NLRP6, NLGN3, RP11-459A10.1, RP1-4G17.5, CTB-152G17.4, RNASE13, RP11-174O3.1, CLDN2, RP11-350E12.5, GMPPA, CTD-2158P22.4, RP11-215D10.1, LEFTY1, ATP5MC1P6, SLC5A7, GOLGA8G, PSD2, SAXO1, GSTA3, RP11-46H11.2, AC108039.1, RP11-430K21.2,
RPL18AP15, RP11-359B20.1, C4orf51, OR6A2, DCAF8L1, AC009336.19, CCDC169-SOHLH2, C1QL4, RP1-138B7.6, NELL1, CTAGE10P, SRRM2, GGA3, MYL2, RP11-352E6.2, KCNIP3, GALR3, HPCA, RPSAP26, SETP1, RP11-328C8.2, HSPA8P14, RP11-152F13.10, RP11-115A15.4, PCYOX1L,
KRT18P42, RP11-48O20.5, SRIP3, ANGPTL8, RP5-1057J7.1, BPIFB4, MARK2P9, AC087499.5, HOXD4, EIF4HP1, DRP2, TMEM63B, AHCYP8, BCORL1, RP11-809N8.6, GPC2, POM121L8P, RP11-167H9.1, RP11-425L10.1, PHF5AP1, RP11-764I5.1, CTB-162E12.1, DPP3P2, KLF18, RP1-169K13.3,
XXBAC-BPG248L24.12, LDLRAD2, HPRT1P1, ZNF877P, RP11-82K18.2, USP2, RP11-281O15.5, NLRP5, OTX1, PVRIG2P, MT-ND4, INPP5J, CTC-470C15.1, LOC102723475, RPS20P33, SYT7, RP11-577N1.2, MEF2B, RP11-169D4.3, RP4-667H12.4, SNX18P7, PTCD2P2, WNK1, SC22CB-1E7.1, ISM1,
RP5-1061H20.3, CASTOR1, RP11-201K10.3, NBPF2P, CHCHD4P3, RP11-174N3.4, PIGCP1, SRP72P1, KRT8P20, RP11-797H7.1, TOX4P1, HPD, NKD2, SPDYE19P, STIMATE-MUSTN1, ZCCHC2, RHOXF1, RP5-875O13.7, FAM193B, BPIFA2, DPRXP3, TRIM3, RP5-891H21.5, AC005363.9, HDAC1P2
